Phenotype: Underdeveloped antitragus
Species: Homo sapiens
Database: Human Phenotype Ontology gene annotations
Description: Reduction in the anterosuperior prominence of the area between the bottom of the incisura and the inner margin of the antihelix.
Identifier: HP:0011251
Synonyms: Hypoplastic antitragus; Hypotrophic antitragus; Small antitragus
Parent terms: is a Abnormal antitragus morphology

Genes with this phenotype in their diseases (1):
- KCTD1 (potassium channel tetramerization domain containing 1): scalp-ear-nipple syndrome (OMIM:181270, 1/12); Scalp-ear-nipple syndrome (ORPHA:2036, very frequent)
